# PDE6C-related retinopathy

Organism: Homo sapiens
Source: GenCC gene-disease validity submissions

Genes (1):
- PDE6C (phosphodiesterase 6C): definitive (autosomal recessive, ClinGen) PMID:18824093 PMID:19615668

Identifier: MONDO:1040028
